ZNF581 (zinc finger protein 581)
Homo sapiens, ChEA3, Enrichr query co-occurrence library

Content: the 300 genes that most often appear with the factor in gene lists submitted for enrichment analysis

Co-occurring genes (291):
BHLHE40, MRPS12, NCOA3, ITM2C, DDIT4, HOOK2, DDR2, NOP53, EGR1, TXNIP, LRIG1, CEBPB, GDF15, ID3, RPL13A, LGALS1, ADM, EPRS1, MRPS7, AURKB, MRPL41, CKB, TRIB3, RPS9, RPL18,
MT2A, RPS21, NME3, TRAPPC6A, MYC, RPS5, RPL28, CCND1, SMIM29, ID1, RABAC1, CITED2, IMPDH2, CTDSP2, RGS2, PKN1, EEF2, HSPB1, SHMT2, GNPDA1, PPP1R15A, SLC38A1, PMAIP1, IFITM1, IRS2,
KLF6, RPL36, CNRIP1, MRPL13, CSTB, RPL12, MXD4, ENO2, YPEL3, NDRG1, APOE, TGFBI, MT1X, IER3, JUN, JUNB, GRAMD1A, ZFP36L2, CDKN1A, CDT1, S100A9, FASN, ZNF580, RPLP1, BTG1,
ASS1, RPS19, FTL, DDOST, NPM3, HCFC1R1, ISG15, CXXC5, GPX4, FOS, CAMLG, DUSP12, SLC2A1, IGFBP3, PRNP, LGALS3BP, ALKBH7, ANXA1, VIM, SNHG7, DCTPP1, RPL29, TSPO, DDIT3, SERPINE2,
ALDOA, PTTG1, TNFRSF12A, PRKCSH, RHOB, FTH1, STC2, DNPEP, RPS16, SLC7A5, COLEC11, CKS2, HMGA1, RPL18A, TP53INP1, LY6E, PXDN, TNNT1, SLC25A6, JUND, APRT, IER5, IGBP1, CTSD, GPX1,
NUDT14, RPS2, RPL7A, RPLP2, CCDC106, BST2, LSM7, NEURL1, FZD2, ACTG1, OSER1, CTSB, MKNK2, RRAS, RPS11, PAFAH1B3, EIF3F, RPS14, CHCHD10, RPS15, AURKAIP1, SH3BGRL3, SIVA1, GC, UBXN1,
SERTAD1, FXYD5, SOX4, DDAH2, CXCR4, PGLS, LDLR, RPL4, SQSTM1, GRN, RPL15, RPL3, CYP1B1, RPLP0, NFKBIA, TUBB2A, CEBPD, BAMBI, EMP3, SGK1, ZNF358, THBS1, LONP1, TIMP1, GADD45B,
SERPINB8, RPL8, IRF2BPL, MCM6, PPDPF, NINJ1, VCAN, LRATD2, PSAT1, BBC3, MDK, NOA1, PDPK1, DPM3, SRMS, ZFP36, ACTA2, RPL27A, BCL6, TMEM134, CCDC85B, TM7SF2, POLR1B, EFNA1, S100A4,
GBP2, WDR54, PCK2, CDK6, TRIM28, H2AC25, RPS23, KDM5B, KLF2, HMOX1, MVP, ASNS, RPL14, ATP5F1D, EIF1, H1-2, SPSB3, DUSP5, STARD10, SYTL1, GAPDH, TK1, SLC25A21, GUK1, EXOSC5,
ECH1, MXI1, CDC20, H1-10, EEF1D, FAU, ZNF524, CIRBP, SNRPB, EVA1B, PHB2, IRF7, SLC33A2, SLC3A2, IFI6, SLC38A2, MTHFD2, H2AX, ATF4, FEN1, POLR1G, HSPA8, EEF1A1, LIMA1, IGF2R,
RPS24, H1-0, RSL24D1, ENC1, CD55, RPL34, DHRS3, SEL1L3, MCM7, EIF3G, FEM1C, S100A6, TAGLN2, CENPF, TNC, MTCH1, SDF2L1, RPL10A, HOOK1, CEBPG, NME4, AHCY, RND3, KLF4, REXO2,
PAXX, ISG20, CD82, SLC2A3, HMGB2, MAPKAPK3, CSRNP1, RPSA, FDFT1, GNAI2, MLF2, MGMT, TSC22D3, STAT2, RACK1, CLDN7
